Myelopathy
Homo sapiens, Human Phenotype Ontology gene annotations

Myelopathy is an descriptive term, referring to pathology leading to a neurologic deficit related to the spinal cord. The clinical diagnosis of myelopathy requires a detailed history and physical examination to define the clinical syndrome. Neuroimaging is indicated in most instances of new-onset myelopathy. It is indicated also when the worsening of a myelopathy is unexplained.

Identifier: HP:0002196
Parent terms: is a Abnormal spinal cord morphology; is a Closed neural tube defect
Child terms with annotated genes: Cervical myelopathy (8)

Genes with this phenotype in their diseases (8):
- ABCD1 (ATP binding cassette subfamily D member 1): X-linked cerebral adrenoleukodystrophy (ORPHA:139396, very frequent)
- BTD (biotinidase): Biotinidase deficiency (ORPHA:79241, occasional)
- CYP27A1 (cytochrome P450 family 27 subfamily A member 1): Cerebrotendinous xanthomatosis (ORPHA:909, very rare)
- DKK1 (dickkopf Wnt signaling pathway inhibitor 1): Arnold-Chiari malformation type I (ORPHA:268882, frequent)
- GNPTAB (N-acetylglucosamine-1-phosphate transferase subunits alpha and beta): mucolipidosis type II (OMIM:252500)
- NAXE (NAD(P)HX epimerase): NAD(P)HX epimerase deficiency (ORPHA:555407, occasional); encephalopathy, progressive, early-onset, with brain edema and/or leukoencephalopathy, 1 (OMIM:617186, 3/3)
- NF2 (NF2, moesin-ezrin-radixin like (MERLIN) tumor suppressor): Full NF2-related schwannomatosis (ORPHA:637, frequent)
- RASA1 (RAS p21 protein activator 1): Parkes Weber syndrome (ORPHA:90307, occasional)

Further genes annotated to more specific terms (7):
- ARSB (arylsulfatase B)
- COL2A1 (collagen type II alpha 1 chain)
- EXT1 (exostosin glycosyltransferase 1)
- EXT2 (exostosin glycosyltransferase 2)
- GALNS (galactosamine (N-acetyl)-6-sulfatase)
- GLB1 (galactosidase beta 1)
- NMNAT1 (nicotinamide nucleotide adenylyltransferase 1)
